Factor: GCN4 (amino acid starvation-responsive transcription factor GCN4)
Species: Saccharomyces cerevisiae
Database: ChIP-Atlas target genes
Method: ChIP-seq peaks within 1 kb of the transcription start site, averaged over public experiments; at most 1,000 genes are listed

Genes ranked by mean peak score (1000):
YLR162W, YLR161W, YLR159W, YLR156W, RRT15, NPR2, CAN1, YMR1, CPS1, CPA2, ARG1, ARG3, SPO24, ILV5, ATG33, SWF1, ARO1, ARG4, HOM3, RIM9, ARG7, YAP1801, SOL3, MPC2, HIS1,
HIS4, ARG8, ARG56, PCL5, YNR077C, MET4, LEU4, TEA1, ARO5, LEU9, YER175W-A, TMT1, VHR1, ORT1, MCH1, PRM5, HIS5, STR3, MND1, ECM32, MRX19, LYS20, YBL044W, ECM13, COR1,
RAD16, CYC8, ILV6, YFL068W, YER190C-B, STP22, UGA3, GLT1, YOR302W, CPA1, TMA10, NMA1, MRP7, HRB1, GGC1, MET13, YBR219C, PYC2, CAC2, LYS2, ISA1, GOT1, AAT2, BSC5, YLR152C,
YAH1, PUT3, HCS1, ATP7, RPC40, DBF20, SCS3, YLR256W-A, YPL257W-A, YLR157C-A, YER137C-A, YDR365W-A, YML040W, YLR227W-A, YJR026W, YDR261C-C, YJR028W, YGR027W-A, PKP2, YMR321C, SAM4, YPR137C-B, ATG1, URA2, STP2,
SMT3, SDH7, GNP1, YJR027W, YGR038C-B, YOL103W-A, YGR038C-A, YPL257W-B, YLR157C-B, YER138C, SNQ2, ILV3, ESS1, VTC1, ALD5, YPR158C-C, YIL165C, NIT1, RRI2, MCH4, TRP4, YOL103W-B, YML039W, ACO2, ICY1,
CMC4, HUA1, FOL2, MET22, PHO8, KRE2, CWC21, TOM40, RAD14, ERG2, TCP1, CCT6, FMN1, RPL36B, YHR218W, YBL111C, YPR137C-A, YAR010C, POS5, INO80, ARO2, LYS1, GID8, GAT2, SNZ1,
SNO1, YDR261C-D, IES6, GLY1, PEX25, CAR1, HOR7, YOR034C-A, AKR2, YLR227W-B, YHL049C, YNL054W-A, YPT52, ROT2, YML133C, HSP78, YPR158W-A, YOR142W-A, YMR051C, YML045W-A, YGR161C-C, YER159C-A, YDR316W-A, YDR098C-A, YBR012W-A,
YER138W-A, RPA14, HOM2, YJR029W, YGR027W-B, YER189W, MRM1, HIS3, VPS41, DAP2, PSF2, ARG2, YGR161C-D, RPN9, SPO21, MSH2, YBR012W-B, IRC7, MDE1, BNA1, YER160C, YGR161W-C, RTS3, LAP3, YOR142W-B,
YMR050C, MNL2, ERG3, SPO23, ARO4, YAP5, MET28, DED1, LYS9, YBR085C-A, YPR158W-B, YPL264C, SDT1, ODC2, MCT1, RGI2, YAR009C, YHR214C-C, YHR214C-B, FRK1, QDR3, LEU3, HMG2, YPR202W, RRS1,
NUT2, MET16, JIP5, YDR098C-B, YFL064C, ADH5, RHO5, DDR48, UBA1, TRP3, YLR031W, RAD5, YML045W, YDR316W-B, ASN2, CRC1, YLR035C-A, PAI3, ILS1, APN1, YDR365W-B, QRI7, NOC4, ASN1, CPR1,
NAF1, ESBP6, MRP2, KEX2, FAP1, YLR159C-A, YLR157C-C, YLR156C-A, YLR154C-H, TMA19, OAR1, FUN30, ATS1, PEX2, OPT1, ESF1, HSU1, GTT2, CAB1, APA2, HIS7, SOP4, RPS14B, SOL1, CSN9,
VIK1, ISU1, GIP3, TRS20, SRB6, MTC4, NDJ1, MIF2, YPT7, RPS22A, PRE4, DLD3, LYS14, YDR262W, MET6, IES5, SUT2, CUP1-2, CUP1-1, MCM7, YHR054C, YRF1-2, LSM12, CIA2, JJJ1,
PGM2, PGM1, COG1, YRF1-8, YRF1-7, YRF1-6, YRF1-5, YRF1-3, YRF1-1, MNN1, YLL066C, TRP2, PTC2, SOV1, IDH1, LYS21, YPR158C-D, SFT2, RTG3, RPL14B, STB4, SUL1, GAT1, FRS2, YMC2,
RSM25, PMU1, GCD6, VPS71, VPS60, RIB3, ARO8, YPR203W, YFL065C, RPS27A, HSH155, DSS1, PRP28, PEX5, HIS2, JEN1, RET2, NCE103, RTC2, ZTA1, FMP23, LSB3, PEX7, KEX1, VPR1,
SCC2, YCT1, YNL054W-B, WTM1, YCH1, ADE3, UPS2, RPS31, PCK1, APS1, SIP18, YLL067C, PDR18, CTF19, ATR1, YOR394C-A, SPG4, PFF1, SNX41, PCT1, CIT3, VAS1, ILV2, THR4, EFT2,
EFT1, ZIM17, STB1, SKP2, HSE1, MRPS9, YLR154C-G, YAT1, PAU14, PAU1, YIL092W, AIT1, YDR524C-B, SNA2, CPP3, YDR034C-A, ARO3, TFA1, MAE1, HXT16, HXT15, BIL2, PUF4, THP2, CDC23,
YBT1, RNP1, POR1, ITR1, TRR1, RBA50, SSU1, YAT2, PRO3, NCR1, LYS12, NRP1, RPS11B, POF1, YGR067C, CAB3, CDA2, LEU2, IMD2, NRM1, VHR2, ATG13, ATO3, MET17, SET5,
BAT1, MDM32, URE2, POP1, ADE12, AGE1, UTP9, MCH5, MRPS17, GCV2, RIB5, POP4, URB1, GPD1, YDL022C-A, RAD54, HRI1, MRX20, ICL1, YER039C-A, HVG1, GLN3, TRP5, VMA5, SHE10,
SAP4, TIM11, MRPL35, GEM1, SUI2, MHO1, FRE6, YLR464W, YEL076C-A, PHO4, SUT1, HKR1, VTH2, VTH1, GTA1, YLL056C, YOR1, PXR1, ECM11, RTK1, ZRT2, YIL067C, PIR3, PIR1, AQR1,
CAF16, IRC23, AMD2, YFR035C, CDC26, ALD6, SNU56, ERG10, NDE1, RPS3, PTR3, CDC14, MPH3, MPH2, UFO1, RPM2, THR1, MAS2, TOM6, LDM1, ILV1, DIM1, GTO3, ASK10, YOL162W,
PAU20, PAU16, YGR109W-B, YGR109W-A, RKR1, UBS1, SER1, RPS30B, FYV12, YKL033W-A, YNL284C-B, YNL284C-A, TAT2, DIS3, IZH3, IDP1, IDH2, COX9, CBS1, ZRC1, ADG3, MIT1, URA6, GTO1, CYS4,
RPC17, YOR316C-A, FAA1, YJR146W, RPS4A, HMS2, TTI1, TDH3, FBA1, CLD1, WSC4, OCA5, MIM1, MDM38, THS1, AIR1, HSP31, CAK1, SSM4, YOS9, UIP3, YMR247W-A, BIO2, YIL082W-A, CAB2,
YHR020W, DED81, RPA135, MKK1, CEM1, MDJ1, HSP12, SGF73, GPP2, LEU1, YCK2, INN1, GIM3, ECM25, RAV1, RAD26, PET191, TOS8, SPG3, YOR192C-C, RHB1, RTN2, HEM3, PPX1, TPC1,
KAR9, RSM10, ENA1, MRS6, SIP4, DPB11, YMR196W, RIM101, YBR197C, YBL029W, YBL029C-A, TIM23, ACC1, STP4, SIT4, ADY2, ISF1, HRK1, YDR169C-A, CYC1, ANB1, NAR1, YHR022C-A, YHR022C, MYO1,
YGL007C-A, PMA1, YGR050C, FMP48, YCL021W-A, MET5, RPB5, VAM6, RXT3, SOD1, ADO1, SDS23, OLE1, YML054C-A, LAG2, YOR186W, GSP2, PRY1, CNS1, YMC1, NCE102, CDC60, BEM4, SEM1, NQM1,
HHT2, HHF2, CLB6, INP54, RRG8, LOS1, WAR1, YOL036W, YOL155W-A, YEL075C, NPR1, VMA8, FIG2, ALT2, YHL050C, TIP41, ERV2, SAM3, ART5, MET10, STR2, MNS1, CRP1, BRR1, YIL055C,
YIL054W, GPP1, DCD1, IFH1, COT1, YSY6, TOS1, EXO5, GPT2, CCP1, ZRT1, AIM45, TEP1, SFC1, RPL43B, RPL37A, NRK1, DGR1, CPT1, IML1, TAF13, ARG81, HXT2, YHI9, RTN1,
LYS4, YLL066W-B, YDR246W-A, VHS1, TRS23, HXT5, AFG2, ADD66, PRM2, CST6, ECM9, SUR1, LCL1, HIT1, PDC6, CTT1, PDR16, YPP1, SNG1, CBP1, TLD1, HSL1, APE1, YNL042W-B, YOR192C-B,
YDR034C-D, YDR034C-C, BIO5, BIO4, BIO3, BAP2, YJR154W, COS111, YKR041W, CCT5, CTR3, YFL066C, MET1, BET3, RAD55, VHT1, IZH1, YDL085C-A, NDE2, YAP6, SWM1, EMP24, YHL015W-A, RPS20, DUR3,
SRL4, TAL1, PKH1, HIS6, FAF1, TRM12, SUA5, SPO74, PET9, MCM6, AAC3, AAC1, AAP1, PET117, HMF1, YPR063C, ROX1, KTI12, SSP120, MGA1, YHR219W, TOG1, PUG1, YLR462W, PAU9,
LLP1, NNF1, EPT1, GLC7, YDR476C, SNF1, ICS2, MTH1, YKE4, TIM44, NCA3, ASF1, PBI1, HPR1, ATP14, MAM3, GPD2, ECM15, YFL067W, YCR023C, PDR8, TIR3, PDR11, UTR2, DRS2,
RPS21A, GLG1, KGD4, ARG80, ARA2, TPO1, AHP1, SEC21, CAF40, RMI1, XBP1, SGA1, YLR179C, TFS1, SAM2, SAM1, TRM13, MDH2, YPR204W, SNO4, HSP32, ERR3, ERR2, ERR1, PDX3,
PDR12, HMT1, YEL076C, YIR018C-A, YGR122W, YGR121W-A, MEP1, HEM2, MPS2, HSF1, SDH9, RAS1, PRE5, PAF1, UPS1, HCR1, YRF1-4, PRO2, GCN4, PMA2, EGD1, YMR046C, YMR045C, YBL005W-B, YBL005W-A,
UTP6, TAH11, SSC1, ECM21, RPS13, AIM7, AGX1, SKS1, GAL1, GAL10, YPR159C-A, GPH1, YMR265C, RSN1, ACH1, DFR1, IDI1, HOS3, RIM8, PUS1, NIP7, RSM28, MZM1, ZEO1, PHO89,
YCR108C, YJL225C, YIL177C, THI5, THI12, YMR315W, SWI1, REC8, IRC15, HAA1, YJL107C, IME2, MTC7, HYP2, MRS3, DPS1, LGE1, YDR170W-A, YLR108C, STB6, NDL1, HAP1, TFC3, NUP60, CUP9,
YDR210W-B, YDR210W-A, ALD4, SHM2, SHM1, REX2, GSP1, SIS2, AIM29, SOK2, PHM8, SHR5, MDY2, TBS1, APD1, UBC9, UBC5, FCY2, YGL235W, MTO1, ADE57, YOR289W, INM1, SFK1, ASK1,
UTR5, TFB1, SUM1, UBI4, RUB1, ENT4, ATG38, TIM18, MUM3, GMC1, CIN5, YNR075C-A, PAU6, PAU18, YSC84, YSC83, UTH1, HSH49, UBP11, BAS1, YER188C-A, GIC2, PHM7, LAG1, URA3,
TIM9, SPO20, PEX21, RPS7A, RKI1, MOR1, KEI1, SDS22, DPH2, ACP1, IGD1, CIN2, YNL143C, MEP2, TEC1, TOM20, SLX9, ERG25, DMA2, YDR222W, SER33, MDM34, KIP3, YKR075C, ECM4,
ECM22, RPS29A, REH1, PYC1, YKU80, AQY1, WTM2, MCP1, LSB6, GSH1, SHC1, DMC1, GPR1, YKL096C-B, CWP2, QCR9, IES4, ANP1, UBX6, USV1, RIB1, HEK2, MLS1, DCP2, PAU19,
MUP3, CBP2, YBR071W, HSP26, TPN1, YHR214W, YHR213W-B, YAR066W, YAR064W, YPR145C-A, HSP33, ATF2, OAC1, HXT7, HXT6, LYP1, BSC4, ALP1, TYE7, CLB1, UBC13, RPS14A, BPH1, DIA3, GDH1
